# histone methyltransferase activity

Organism: Danio rerio
Source: ZFIN single-gene phenotypes, by affected structure or process
Aspect: molecular function

Catalysis of the reaction: S-adenosyl-L-methionine + histone = S-adenosyl-L-homocysteine + methyl-histone. Histone methylation generally occurs on either an arginine or a lysine residue.

Genes whose perturbation gives this phenotype (2):
- ezh2 (enhancer of zeste 2 polycomb repressive complex 2 subunit): (decreased process quality) ezh2<ul2/ul2> ZDB-PUB-170910-3
- smyd4 (SET and MYND domain containing 4): (decreased process quality) smyd4<zf3020/zf3020>; zf2036Tg ZDB-PUB-180816-16

Further genes annotated to more specific terms (11):
dnmt1, dnmt3bb.2, ehmt2, kmt5aa, nsd2, pcgf1, prmt1, setd2, setdb2, suv39h1a, wnt8a

Identifier: GO:0042054
Synonyms: histone methylase activity; histone N-methyltransferase activity
Parent terms: is a protein methyltransferase activity; is a histone modifying activity
Child terms with annotated genes: histone H3 methyltransferase activity (9); histone H4 methyltransferase activity (3)
